microRNA set: TMF1
Species: Homo sapiens
Database: miEAA, miRTarBase mature

microRNAs (33):
- hsa-miR-181a-5p
- hsa-miR-92b-3p
- hsa-miR-3671
- hsa-miR-6855-5p
- hsa-miR-197-3p
- hsa-miR-367-3p
- hsa-miR-32-3p
- hsa-miR-607
- hsa-miR-331-3p
- hsa-miR-6832-5p
- hsa-miR-3613-3p
- hsa-miR-362-5p
- hsa-miR-3149
- hsa-miR-484
- hsa-miR-561-3p
- hsa-miR-181c-5p
- hsa-miR-411-5p
- hsa-miR-4324
- hsa-miR-5692a
- hsa-miR-4735-5p
- hsa-miR-548at-5p
- hsa-miR-3170
- hsa-miR-6890-5p
- hsa-miR-32-5p
- hsa-miR-193b-5p
- hsa-miR-25-3p
- hsa-miR-424-5p
- hsa-miR-1914-5p
- hsa-miR-363-3p
- hsa-miR-181d-5p
- hsa-miR-181b-5p
- hsa-miR-92a-3p
- hsa-miR-4755-3p
